Factor: Rest (RE1-silencing transcription factor)
Species: Mus musculus
Database: ChIP-Atlas target genes
Method: ChIP-seq peaks within 1 kb of the transcription start site, averaged over public experiments; at most 1,000 genes are listed

Genes ranked by mean peak score (1000):
Cacng2, Npas4, Glra1, Celsr3, Iqsec3, Xkr7, Scrt1, Golga7b, Vstm2l, Gprin1, Rtbdn, Snap25, Cyb5r4, Disp2, Barhl1, Cacng3, Chgb, Unc13a, Lrp11, Sez6l2, Asphd1, Ccdc92b, Scamp5, Tph2, Chrnb2,
Mapk8ip2, Yif1a, Gja10, Dlgap3, Ap3b2, Vgf, Scg2, Scg3, Slc39a3, Gm1096, Cpne4, Tmem181a, Ogdhl, Marchf4, Celf6, Pgbd5, Lypd11, Rph3a, Kcnip1, Trim67, Grin1, Hpca, Alk, Cnga3, Marchf11,
Akain1, Resp18, Lrit2, Svop, Nms, Rundc3a, Sez6, Hcn3, Tsr3, Gnptg, Fbll1, Ctxn2, Nrsn1, Crh, Lhx3, Tmem198, Chpf, Npdc1, Krt86, Vwc2l, Clvs1, Syt14, Scgn, Htr1a, Kcnb1,
Gabrd, Syndig1l, Actl6b, Kcnh4, Chrm4, Nefm, Gabarapl2, Bicdl1, Oprm1, Scrt2, Sst, Gpr158, Zfp661, Nrxn1, Trpc7, Cacna1b, Ptprn, Polr2b, Noa1, Gpr19, Tnr, Scn2a, Synj1, Cplx1, Slc17a6,
Kcnh6, Spire2, Nppb, Gpr6, Slc35f4, Mapk11, Fstl5, Tsen54, Caskin2, Hs3st2, Grm2, Tlcd3b, Gdap1l1, Trpm3, Cartpt, Neurod4, Cplx2, Slc18a1, Atp6v1b2, Syt4, Tmem145, Mmp24, Lrrc24, Bsn, Amer3,
Plch2, Kcns2, Cplx3, Ghsr, Unc80, Hhatl, Dner, Kcnk12, Chga, Rtn2, Ctbp1, Ntsr2, Fads1, Bdnf, Slc12a5, Ptprn2, Asmt, Tmem179, Prune2, Madd, Acsl6, Olfm3, Cntnap2, Osbp2, Lhfpl5,
Tha1, Ankrd34c, Cpne9, Ttc9b, Zfp113, Calb1, Gdap1, Drd2, Katna1, Fgf12, Xkr4, Dpysl2, Dnmt3a, Kcnc1, Gsx1, Cntnap5a, Pomc, Smpd3, Cntnap5b, Tigd3, Pcsk1, Rab37, Prlhr, Scap, Srrm4,
Fam237a, Cadps, Slc6a5, Adcyap1, Nmnat2, Stmn2, Cntnap5c, Psd, Stmn3, Prmt8, Gria2, Grm1, Syp, Vip, Fis1, Cyp51, Rims2, Slc7a14, Htr5a, Lrp3, Syt6, Oasl1, Fbxl15, Rab28, Cyc1,
Gps2, Rab39a, Fam163b, Tle4, Scn3b, Letmd1, Gabrg2, Sptbn4, Diablo, Hmgn2, Gng4, Ric3, Qsox2, Mterf2, Schip1, Snx1, Pnma2, Trim9, Phyhipl, Dnajc6, Celf4, Galnt9, Ckmt1, Pus3, Ddx25,
Slc25a27, Cyp39a1, Nabp2, H2-T23, Cabp1, CK137956, Tbkbp1, Slc8a2, Pex5l, Gabrb3, Gabbr2, Pcsk2, Mon1b, Glra3, Ucn, Dnajc9, Tcerg1l, Ncdn, AU040320, Omg, Chka, Ca10, Diras1, Gucy2d, Ppfia3,
Glra2, Zfp672, Ankrd13b, Tle6, Bsx, Kmt5b, Rest, Fgd2, Asic1, Carmil3, Camk2n2, Or2z9, Paqr4, Zfp579, Rab3c, Tbc1d14, Kcnt1, Epha10, Tmem121b, Nr6a1, Abcb6, Rell2, Insm2, Rnf213, Nppa,
Sap30, Or2z8, Crtc1, Ankhd1, Dr1, Slitrk1, Tmem128, Hnrnpd, Bdh1, Slc26a4, Unc79, Cemip, Elovl2, Plcd4, Cimap2, Sspn, Dlgap1, Ccar2, Hes2, Kcnk3, Pias3, Coxfa4l3, Stxbp5l, Cuta, Ramp2,
Smim5, Crip2, Cbln4, Gad2, Casc3, Wtap, Npas1, Sh3bp5l, H1f4, Ppme1, C2cd3, Tle1, Cdk5r1, Wdr89, Ptprr, Hes1, Syn1, Atp5pb, Nyap2, Pclo, Lypla1, Styxl1, Mdh2, Ca3, Denr,
Dynll2, Six6, Wdr77, Slc33a2, Scg5, Kazald1, Agpat5, Crebzf, Ttc32, Vmac, Ndufa11, Ppm1e, Tmem28, Tppp, Gtpbp8, Stag1, Mapk8ip1, Zdhhc22, Ahi1, Abcc5, Lamp1, Tial1, Tfrc, Paxip1, Phf21b,
Crls1, Tle3, Snrk, Acsf3, Zfyve19, Dnajc17, Actn2, Arf3, Ctnna2, Tmem178b, Ndufa12, Zfp788, Sirt7, Psmd5, Pgk1, Abcc10, Psmb2, BC051142, Mlkl, Sfxn4, Spag9, Zdhhc7, Rbm39, Rfx4, Triap1,
Gatc, H2-T11-ps, Dolpp1, Celf3, Cdk12, Ube2d3, Qrich1, Rnpc3, Nell2, Ggnbp2, Gfi1b, Rps19, Ganc, Pold4, Tmem209, Ssmem1, Ank1, Entpd5, Bbof1, Stxbp4, Cox11, Pbld2, Hnrnph3, Sgcb, Tmco1,
Hspa4, Chrna3, Rpl26, Skic2, Nelfe, Micos10, E2f2, Cct8, Gadd45a, Nsun3, Puf60, Wdr27, 1600012H06Rik, Sec63, Abhd18, Letm1, Enox1, Glce, Dmxl1, Rgs7, Haspin, Hlcs, Dnajb4, Rps7, Mapk14,
Rraga, Eif4a3, Slc25a35, Akap11, Rps28, Ndufa7, Ercc6l2, Bex2, Uhrf2, Zswim8, Trmt61a, Coq9, Ciapin1, Tmem87a, Ttc14, Rnf13, Tomm70a, Btbd10, Slc9d1, Dcun1d2, Grid2ip, Kalrn, Sec62, Mob1b, Zswim4,
Ssbp1, Tmem129, Tacc3, Ppp4r3b, Rxfp3, Supt5, Mfsd8, Dcaf6, Map3k7, Myef2, Lsm14a, Zfp46, Vps4b, Yod1, Zfp566, Marchf7, Ddx20, Nefh, Rnf4, Slc25a4, Zbtb40, Atf2, Tmem43, Chchd4, Atp6v0a1,
Herc1, Dbr1, Rpl10a, Nup58, Mpc2, Tasor2, Sec23ip, Ncapg, Atf7, Ireb2, Nucleolin, Tas1r1, Nol9, Slc15a4, Fubp1, Mob1a, Ogdh, Rpl7a, Prdx1, Med22, Matr3, Mettl16, Septin7, Ppm1d, Exo5,
Ankfy1, Fam76a, Naa35, Nudt1, Wars2, Smdt1, Nptn, Rab33b, Rps6, Krcc1, Spdl1, B230219D22Rik, Itgb3bp, Efcab7, Cep350, Nop14, Grk4, Ttll11, Cnot3, Ddhd2, Letm2, Mysm1, Sugp1, Mau2, Ubr3,
Eif5, Tcf25, Rbm18, Mrrf, Smg7, Ap3b1, Dpysl4, Ppm1l, Amacr, Mrps7, Gga3, Rps3a1, Zzz3, Gpatch1, Ralgapa2, Ptpn4, Tspyl1, Mccc2, Inpp4a, Nol11, Ino80, Ncoa4, Smarca2, Cdc5l, Stk38l,
Foxn4, Mak16, Nxph1, Bzw1, Upf3a, Rc3h2, Xpc, Lsm3, Srcap, Tmprss13, Edrf1, Ikzf5, Acadsb, Mre11a, Ankrd49, Rbm26, Rabep2, Ccer2, Os9, Bclaf1, Dnajc27, Mob3c, Smg5, Chuk, Nr1d2,
Gdi2, Smarcd2, Spdya, Gpbp1, Exosc10, Vdac3, Copb2, C030006K11Rik, Cct5, Atpsckmt, Srsf10, Cul5, Tubgcp5, Smim10l1, Lgr5, Luc7l2, Sec61b, Alg2, Rfesd, Ppp1r2, Tmem183a, Mms22l, Nprl3, Usp47, Commd1,
Slc25a11, Rnf167, Zfp91, Ska3, Mrpl57, Lpxn, Mbtps1, Sipa1l1, Asph, Pibf1, Dis3, Ctnnb1, Dars1, Smndc1, Matcap1, Memo1, Asns, Rpp38, Icmt, Brf1, Taf1d, Bkgd, Otud7a, Rpl12, Lrsam1,
Creld2, Alg12, Smarca5, Gadd45b, Fdxr, Haghl, Troap, Npm1, Stag3, Gpc2, Agl, Slc39a9, Erh, Ap5s1, Cul3, Pcmtd1, Csde1, Usp8, Etfa, Ptprd, Siah3, Rps15a, 4833439L19Rik, Rgs2, Pop7,
Ccdc93, Trappc2, Ofd1, Tlcd3a, Banp, Ctdsp2, Dnah7a, Scart1, Mrtfb, Med11, Ppm1g, Nfyc, Cand1, Lsm8, Sap18b, Sap18, Cd2ap, Wdr6, Kmt2a, Smc1b, Abi1, Hells, Relch, Pign, Zfp346,
Hmgb2, Fam135a, Grb2, Cenpt, Taok1, Taok3, Slc35g2, Ccdc62, Rmi1, Hnrnpk, Amn1, Snrpg, Pttg1ip, Spsb3, Nubp2, Tbrg1, Dguok, Med1, Dido1, Asxl1, Inpp5f, Gtf2a1, Suv39h1, Atf3, Ahctf1,
Slc5a6, Atraid, Map2k2, Pcmt1, Rpl27a, Ints13, Fgfr1op2, Ift27, Get4, Zcchc14, Ramac, Fadd, Prm1, Gpatch3, Cops3, Rictor, Pds5a, Nudt2, Kif24, Epc2, Clptm1, Hsbp1, Cab39l, Adnp, Tmem18,
Naa38, Cyb5d1, Txndc9, Eif5b, Micu2, Pou4f1, Nbr1, Brca1, Tab3, Dhx9, Gpr146, Zbtb2, Rps29, Slc12a2, Rpl17, Mad2l2, Ube2d2a, Man2a2, Josd2, Gga1, Spata33, Chmp1a, Psph, Cct6a, Poldip3,
Odc1, Dgcr2, Wdr73, Ergic2, Ncapg2, Laptm4a, Sntg1, Noct, Onecut2, Rbm15, Txnrd3, Ncam2, Akap1, Tob2, Ppdpf, Gid8, BC004004, Coq5, Gns, Art2b, Yipf3, Thada, Polr1c, Zkscan2, Tex30,
Agbl3, Pmf1, Setdb2, Gm45935, Bmal1, Snx5, Mgme1, Cnrip1, Smc4, Ift80, Rab6a, Chst12, Ptgr2, Sec14l5, Thap7, Nav2, Sema7a, Dctn2, Tbc1d10b, Mylpf, Thap1, Ssr4, Idh3g, Micu3, Cacybp,
Siah1b, Ankrd13c, Tex9, Atxn10, Osgin2, Elp1, Abitram, Tmem107, Ascl5, Tab2, Ddx24, Yy1, Srsf5, Ccnt1, Srp19, Golm2, Atxn7l1, Drg1, Tbcel, Zmym3, Camk2d, Adck2, Tmem116, Erp29, Sft2d3,
Map10, Srsf4, Rab11fip1, Rexo4, Atf6, Usp53, Ccnc, Immt, Adss, Brsk2, Timm50, Bcas3, Slc26a8, Tmem87b, Nrbf2, Phf5a, Aco2, Lgr6, Mcts2, Cdc45, Uqcc1, Strip1, Huwe1, Rfc5, Zswim5,
Nim1k, Nktr, Ralgds, Abhd10, Gtf2b, Ube2q1, Nol6, Ptges3, Zfp317, Timm17a, Aip, Nanp, Hdac3, Tmem134, Thoc2l, Tstd3, Emc7, Zfp282, Slco5a1, Upp2, Cdc20, Timm44, Nmd3, Abcf2, Ube3c,
Krt10, Prdm10, Usp46, Gpr26, Sfi1, Kcnh8, Kif2a, Chic2, Casd1, Fitm2, Gclm, Zrsr2-ps1, Surf6, Dzip3, Cip2a, Dhx16, Atp5mc1, Ift74, Rabgap1, Cetn3, Acvr1, Mpp2, Vipas39, Ahsa1, Drc4,
Churc1, Prmt5, Rbpj, Rps2, Chaf1a, Zfp12, Polr2e, Adsl, Ago1, Ctdp1, Zfp512b, Sbno1, Lamp5, Sacm1l, Hyou1, Vps35, Orc6, Zwilch, Rpl4, Tex14, Wdpcp, Mdh1, Ppp1r12a, Fastk, Zfand6,
Minpp1, Fem1b, Tbc1d9b, Relt, Commd6, Fam117b, Ubxn6, Ddx56, Zfp963, Midn, Hspa12a, Eno4, Khsrp, H3f3a, Atp5f1c, Akt1s1, Nrg1, Pinx1, Ifrd2, Sf3a2, Plekhj1, Tex22, Zfp784, Eif4ebp2, Gcat,
Unk, Wnk1, Myl6, Zfp219, Narf, Cit, Arhgap35, Tbc1d5, Ift46, Etf1, Kin, D17H6S53E, Fzd6, Dffa, Slc3a2, Srrt, Lrrc28, Wrap53, Sarm1, Col1a2, Pxmp2, Pole, Ctr9, Timm13, Tcp1,
Mrpl18, Ahcyl1, Adh5, Prdx4, Taf5, Slc25a28, Hdac6, Mrps14, Ddx59, Cyhr1, Trp53, Carmil1, Wdhd1, Socs4, Mtss2, Slc35b4, Atf4, Med18, Mmachc, Ccdc163, Cd2bp2, Ankrd17, Mtmr6, L2hgdh, Dmac2l
